# HYPERBARIC OXYGEN

Organism: Homo sapiens
Source: DGIdb

Targets (5):
- BDNF (brain derived neurotrophic factor): NCI
- RTN4 (reticulon 4): NCI
- HIF1A (hypoxia inducible factor 1 subunit alpha): NCI
- BCL2 (BCL2 apoptosis regulator): NCI
- BAX (BCL2 associated X, apoptosis regulator): NCI
